Compound: proglumide
Species: Homo sapiens
Database: DSigDB
Evidence: text mining of abstracts

Genes named with it (1):
- CCK (cholecystokinin): PMID 22422667, 20624386, 21549698, 19944533, 24914377, 24914377
